# gga-miR-182-3p

Organism: Gallus gallus
Source: miRDB v6.0
Method: targets predicted by MirTarget, scored from 50 to 100; a score above 80 is most likely real

Predicted targets, score 80 to 90 (18):
- RNFT2 (ring finger protein, transmembrane 2)
- DFFA (DNA fragmentation factor subunit alpha)
- WDR26 (WD repeat domain 26)
- IPO9 (importin 9)
- PHF20L1 (PHD finger protein 20 like 1)
- IKZF5 (IKAROS family zinc finger 5)
- HACD1 (3-hydroxyacyl-CoA dehydratase 1)
- DUSP6 (dual specificity phosphatase 6)
- CCNJ (cyclin J)
- FAM107B (family with sequence similarity 107 member B)
- MRPL58 (mitochondrial ribosomal protein L58)
- ADA (adenosine deaminase)
- TNC (tenascin C)
- DSTN (destrin, actin depolymerizing factor)
- BRPF3 (bromodomain and PHD finger containing 3)
- SPHKAP (SPHK1 interactor, AKAP domain containing)
- WIPI1 (WD repeat domain, phosphoinositide interacting 1)
- ERG (ETS transcription factor ERG)

Predicted targets, score 90 to 100 (9):
- AP3B1 (adaptor related protein complex 3 beta 1 subunit)
- CRIM1 (cysteine rich transmembrane BMP regulator 1)
- CXXC5 (CXXC finger protein 5)
- DCAF13 (DDB1 and CUL4 associated factor 13)
- E4F1 (E4F transcription factor 1)
- FIGNL2 (fidgetin like 2)
- KHDC4 (KH domain containing 4, pre-mRNA splicing factor)
- LOC421690 (vacuolar protein 8-like)
- NAP1L1 (nucleosome assembly protein 1 like 1)

Transcript models since retired from RefSeq, score 80 or more (21):
XM_015276888, XM_015276889, XM_015276890, XM_015276891, XM_015276892, XM_015276893, XM_015277249, XM_015277691, XM_015279041, XM_015279340, XM_015279341, XM_015279342, XM_015279344, XM_015279345, XM_015285389, XM_015285552, XM_015291385, XM_015292274, XM_015294872, XM_015297166, XM_015300265
